Organism: Homo sapiens
Source: Alliance of Genome Resources disease annotations
Evidence codes: IAGP association of genotype and phenotype

Associated genes (1):
- POLA1 (DNA polymerase alpha 1, catalytic subunit): implicated, IAGP

Disease: X-linked reticulate pigmentary disorder
A pigmentation disease characterized by early onset of recurrent respiratory infections, failure to thrive resulting from inflammatory gastroenteritis or colitis, and reticular pigmentation abnormalities of the skin in hemizygous males and only pigmentary abnormalities along the lines of Blaschko in heterozygous females that has material basis in mutation in the POLA1 gene on chromosome Xp22.1-p21.3.
Identifier: DOID:0111834
Synonyms: familial cutaneous amyloidosis; Partington disease; PDR; Pigmentary disorder, reticulate, with systemic manifestations, X-linked; reticulate pigmentary disorder with systemic manifestations; X-linked reticulate pigmentary disorder with systemic manifestations
Parent terms: is a X-linked monogenic disease; is a pigmentation disease; is a Familial Amyloidosis; is a Genetic Skin Diseases
